# MYELOPROLIFERATIVE NEOPLASMS

Organism: Homo sapiens
Source: Enrichr library GWAS Catalog 2025
Set type: genes mapped to variants associated with a trait
Resource: https://www.ebi.ac.uk/gwas

Genes (21):
- ATM (ATM serine/threonine kinase)
- ATXN2 (ataxin 2)
- CHEK2 (checkpoint kinase 2)
- GATA2 (GATA binding protein 2)
- GFI1B (growth factor independent 1B transcriptional repressor)
- HBS1L (HBS1 like translational GTPase)
- HMGA1 (high mobility group AT-hook 1)
- HSCB (HscB mitochondrial iron-sulfur cluster cochaperone)
- JAK2 (Janus kinase 2)
- KPNA4 (karyopherin subunit alpha 4)
- MECOM (MDS1 and EVI1 complex locus)
- MKLN1 (muskelin 1)
- MRPS31 (mitochondrial ribosomal protein S31)
- MYB (MYB proto-oncogene, transcription factor)
- NUDT3 (nudix hydrolase 3)
- RUNX1 (RUNX family transcription factor 1)
- SCHIP1 (schwannomin interacting protein 1)
- SH2B3 (SH2B adaptor protein 3)
- TERT (telomerase reverse transcriptase)
- TET2 (tet methylcytosine dioxygenase 2)
- ZNF521 (zinc finger protein 521)
